Organism: Rattus norvegicus
Source: Alliance of Genome Resources disease annotations
Evidence codes: IEA electronic annotation

Associated genes (7):
- Gsr (glutathione-disulfide reductase): marker via orthology, IEA based on GSR (Hsa)
- Hba-a1 (hemoglobin alpha, adult chain 1): implicated via orthology, IEA based on HBA1 (Hsa), HBA2 (Hsa)
- Hba-a2 (hemoglobin alpha, adult chain 2): implicated via orthology, IEA based on HBA1 (Hsa), HBA2 (Hsa)
- Hba-a3 (hemoglobin alpha, adult chain 3): implicated via orthology, IEA based on HBA2 (Hsa)
- Hbb-b1 (hemoglobin, beta adult major chain): implicated via orthology, IEA based on HBB (Hsa)
- Hbb-bt (hemoglobin, beta adult t chain): implicated via orthology, IEA based on HBB (Hsa)
- Hbbl1 (hemoglobin subunit beta like 1): implicated via orthology, IEA based on HBB (Hsa)

Disease: Heinz body anemia
A congenital nonspherocytic hemolytic anemia characterized by nonspherocytic hemolytic anemia of Dacie type I with Heinz bodies seen in erythrocytes after splenectomy that has material basis in heterozygous mutation in the HBA1, HBA2 or HBB genes on chromosome 11p15.4, 16p13.3, and 16p13.3, respectively.
Identifier: DOID:0111363
Synonyms: Heinz Body Anemias; Heinz Body Hemolytic Anemia
Parent terms: is a autosomal dominant disease; is a congenital nonspherocytic hemolytic anemia
